Organism: Danio rerio
Source: Alliance of Genome Resources disease annotations
Evidence codes: TAS traceable author statement

Associated genes (1):
- rmrp: implicated, TAS (zf3563) PMID:31237961

Disease: cartilage-hair hypoplasia
An ectodermal dysplasia characterized by short-limbed short stature and fine, sparse hair that has material basis in homozygous or compound heterozygous mutation in the RMRP gene on chromosome 9p13.3.
Identifier: DOID:14773
Synonyms: cartilage hair syndrome; CHH; McKusick metaphyseal chondrodysplasia syndrome; metaphyseal chondrodysplasia, McKusick type; metaphyseal chondrodysplasia, recessive type
Parent terms: is a autosomal recessive disease; is a Hirschsprung's disease; is a ectodermal dysplasia; is a osteochondrodysplasia; is a primary immunodeficiency disease
